Cronkhite-Canada syndrome
Rattus norvegicus, Rat Genome Database disease ontology annotations

A stomach disease characterized by gastrointestinal hamartomatous polyposis, alopecia, onychodystrophy, skin hyperpigmentation, and diarrhea.

Identifier: DOID:6225
Synonyms: gastric Cronkhite Canada polyposis; Gastrointestinal Polyposis; Intestinal Polyposis; polyposis, skin pigmentation, alopecia, and fingernail changes
Parent terms: is a intestinal disease; is a stomach disease
Child terms with annotated genes: familial adenomatous polyposis (36); juvenile polyposis syndrome (6); Peutz-Jeghers syndrome (2); Serrated Polyposis (2)
Evidence codes: ISO sequence orthology

Genes annotated directly (5):
- Ep300 (EP300 lysine acetyltransferase): ISO from ClinVar PMID:25741868
- Poc1a (POC1 centriolar protein A): ISO from ClinVar PMID:25741868
- Gli3 (GLI family zinc finger 3): ISO from ClinVar
- Stk11 (serine/threonine kinase 11): ISO from CTD PMID:18311138; ISO from ClinVar PMID:25741868
- Bmpr1a (bone morphogenetic protein receptor type 1A): ISO from ClinVar PMID:22703879

Further genes annotated to more specific terms (40):
Apc<Pirc>, Grem1, Defa5, Sod2, Nthl1, Pole, Pold1, F5, Apc, Lrg1, Csf1r, Mcc, Mir155, Vdr, Ank3, Rnf43, Ptgs2, Eng, Fmo3, Msh3, Brca2, Cyp26a1, Hdac2, Rabl3, Mutyh,
Itih4, Cd44, Akt1, Brca1, Plcg1, Slc12a1, Egfr, Atm, Ctnnb1, Glud1, Axin2, Abcb1a, Smad4, Ihh, Ctnna1
